Organism: Homo sapiens
Source: Gene Ontology annotations
Aspect: biological process
Evidence codes: IBA biological aspect of ancestor; IDA direct assay

Genes annotated directly (5):
- BCS1L (BCS1 ubiquinol-cytochrome c reductase complex chaperone): involved in, IBA
- COX18 (cytochrome c oxidase assembly factor COX18): involved in, IDA PMID:28330871; IBA
- MAIP1 (matrix AAA peptidase interacting protein 1): involved in, IBA
- OXA1L (OXA1L mitochondrial inner membrane insertase): involved in, IDA PMID:33602856; IBA
- TMEM126A (transmembrane protein 126A): involved in, IDA PMID:38199007

GO term: protein insertion into mitochondrial inner membrane from matrix
The process in which a protein is incorporated into the mitochondrial inner membrane from the matrix side. This includes membrane insertion of newly synthesized mitochondrially-encoded proteins, and insertion of nuclear-encoded proteins after their import into the mitochondrial matrix.
Identifier: GO:0032979
Synonyms: insertion of proteins into the mitochondrial membrane from the inner side; protein insertion into mitochondrial inner membrane from matrix side; protein insertion into mitochondrial membrane from inner side
Parent terms: is a inner mitochondrial membrane organization; is a protein insertion into mitochondrial membrane
